# phosphoethanolamine phosphatase activity

Organism: Gallus gallus
Source: Gene Ontology annotations
Aspect: molecular function
Evidence codes: IBA biological aspect of ancestor; IEA electronic annotation; ISS sequence or structural similarity

Catalysis of the reaction: phosphoethanolamine + H2O = ethanolamine + phosphate.

Genes annotated directly (2):
- PHOSPHO1 (phosphoethanolamine/phosphocholine phosphatase): enables, IBA; IEA; ISS
- ALPL (alkaline phosphatase, biomineralization associated): enables, IEA; ISS

Identifier: GO:0052732
Parent terms: is a phosphatase activity
